iModulon: Sulfur-1 iModulon
Species: Bradyrhizobium diazoefficiens USDA 110
Database: iModulonDB, dataset modulome
Regulator: Sulfur
Function: Sulfur metabolism
Category: Element homeostasis
Method: independent component analysis of an RNA expression compendium
Expression variance explained: 0.72%

Member genes:
- blr1600
- blr1601
- blr1603
- blr1604
- blr1602
- bll6455
- bsl5891
- blr1233
- bsr1232
- blr6456
- blr0918
- blr0917
- bll6454
- bll7009
- bll6450
- bll6452
- bll6451
- blr1477
- blr1478
- bll1476
- bll7008
- bll1475
- blr1479
- bll6903
- blr1481
- blr1485
- bll7010
- blr4501
- bll6449
- bll7011
- blr1484
- blr1482
- blr4502
- blr1480
- bll6453
- bsl4569
- blr5116
- blr1483
- blr3188
